glycosphingolipid binding
Gallus gallus, Gene Ontology annotations

Binding to glycosphingolipid, a compound with residues of sphingoid and at least one monosaccharide.

Identifier: GO:0043208
Parent terms: is a sphingolipid binding; is a glycolipid binding
Child terms with annotated genes: ganglioside binding (2)
Aspect: molecular function
Evidence codes: IEA electronic annotation

Genes annotated directly (2):
- LAMA1 (laminin subunit alpha 1): enables, IEA
- LAMB1 (laminin subunit beta 1): enables, IEA

Further genes annotated to more specific terms (2):
EPDR1, RTN4R
